Organism: Homo sapiens
Source: Human Reference Atlas ASCT+B tables
Organ: allen brain
References: Siletti, Kimberly et al. 2022. "Transcriptomic diversity of cell types across the adult human brain." bioRxiv. https://doi.org/10.1101/2022.10.12.511898; https://doi.org/10.1101/2022.10.12.511898

Gene markers (2):
ATP10A, RP11-81F8.1

Cell type: DLIT_151, allen brain
Located in: gray matter of forebrain
